Organism: Homo sapiens
Source: ChEA3, Enrichr query co-occurrence library
Content: the 300 genes that most often appear with the factor in gene lists submitted for enrichment analysis

Co-occurring genes (299):
TINAGL1, PXDN, DLEC1, THBD, CXCL10, CDH5, EGR1, SOX17, COL4A1, KLF4, EPAS1, KDR, CCN1, BHLHE40, FLT1, ETS1, PTPRB, IGFBP3, SOX18, COL4A2, ID1, ATF3, CAV1, CD93, TEK,
ADAMTS1, EMP1, FOS, DDR2, CAVIN2, TIMP3, SGK1, CLDN5, COL1A1, AURKB, ESAM, ADGRF5, MAFB, TGFBI, PTP4A3, MMRN2, IER3, AKAP12, SOCS3, CCN2, CXCL12, HOOK2, DUSP6, ADM, ERG,
CD34, CD44, LPL, SHE, NRP1, JUN, JUNB, PECAM1, FN1, TIE1, LOXL2, GATA2, CCL2, THBS1, MCAM, EMCN, SERPINE1, KLF2, ENG, TGFBR3, EPHA2, HEY1, FOSB, ADGRL4, CCND1,
COL3A1, CDKN1A, TGM2, TM4SF1, GNG11, RAMP2, CYP1B1, FABP5P1, EFNB2, NID1, CXXC1, EDNRB, PTGS2, AQP1, ETS2, CXCR4, S100A8, S1PR1, NID2, ITGA6, MYL9, MECOM, FBN1, ID3, PDGFRA,
VWF, IFITM3, CLEC14A, NCOA3, PRDM1, LGALS3, ANGPTL4, FMO4, HSPB1, PLVAP, EDN1, HBEGF, SPARC, ROBO4, EGFL7, DUSP12, COL18A1, FST, TUBB6, HMOX1, S100A9, SERPINE2, TNFAIP3, RSAD2, ACTA2,
CALCRL, TNC, TAGLN, PHLDA1, MYC, PLPP3, TNFSF10, BCL6B, CEBPD, VIM, TIMP1, HTRA1, FLI1, RHOJ, MRTFA, PODXL, LIFR, MAFF, DDIT4, OSMR, GBP2, ZFP36, DLL4, CFH, UPP1,
SFRP1, FOXQ1, BMP2, GSN, VSIG2, PLAT, DUSP4, MYLK, EFNA1, TBX3, GPX3, VCAN, PDK4, PRKCH, LOX, LMO2, CD36, NT5E, GIMAP4, EGR2, FOXC1, TNS1, SLCO2A1, NPRL3, IGFBP5,
MGP, NR2F2, CAVIN1, DAB2, IFIT3, IL1B, CNTN1, PLAU, SNAI2, AFAP1L1, GADD45B, NR4A1, ABCA1, CA2, IGFBP6, TSPAN18, FOSL1, BCL3, CAV2, ICAM1, ANXA3, IGF2, EMP2, PLXND1, IRF1,
ACVRL1, ALDH1A3, NOTCH4, PDGFB, GJA4, CTSC, PCDHB16, TGFBR2, TNFAIP2, FOXF2, IL33, DUSP5, ANXA1, JAG1, HSPG2, COL5A1, CH25H, G0S2, NANOS3, FAM43A, C3, POLR2D, GJA1, OSER1, APLNR,
IGFBP4, MLF2, LTBP4, BTG2, ARAP3, HLX, NR4A2, GATA6, SERPINB8, GATA3, COL1A2, CRISPLD2, KLF6, NELL2, CPA4, LRRC32, MYCT1, PLK2, CYYR1, MGLL, CDH13, HOPX, ARID4A, EBF1, ADCY4,
CELSR1, FXYD5, IRX3, PGF, SEMA6A, SPARCL1, LRIG1, GPNMB, ZBTB16, IGFBP2, ACKR3, MEST, TMEM100, ZFP36L1, DPYSL2, IGFBP7, PPARG, CCND2, SMIM29, RGS16, EFEMP1, GASK1B, LAMA4, ECSCR, LCN2,
ERRFI1, PLPPR3, CRYAB, NDRG1, BGN, ADRB2, NES, CYP26B1, WNT5A, NR4A3, IRF8, RRM2, CSTB, COL6A3, GDF15, INHBB, SLC7A11, LIMCH1, BMP4, TNXB, FOSL2, PLAUR, SOX9, FABP4

Transcription factor: SOX7 (SRY-box transcription factor 7)
